# CTD-2503O16.4

Organism: Homo sapiens
Source: miEAA, NPInter mature

microRNAs (2):
hsa-miR-27b-3p, hsa-miR-506-3p
